Organism: Homo sapiens
Source: ChEA3 tissue library, prostate
Content: genes co-expressed with the factor in samples of this tissue

Co-expressed genes (299):
KRTAP3-1, MMP7, C3orf52, HIVEP2, NR1D1, GAREM1, MYO5B, CXCL17, IL7, ELF1, NEURL3, ARL14, PPP4R4, KRT12, BIRC3, TACSTD2, CEACAM1, KRTAP3-2, TNFRSF21, TNFAIP3, IRAK2, MXD1, SALL3, SGPP2, SMAD3,
LMO7, ITGA2, RAET1L, ZSWIM6, BMP2, BACH2, OR5AU1, IL36B, SMCO2, SERTAD2, ZSCAN12P1, EDN1, CEACAM6, CXCL16, KRTAP9-12P, ARHGAP42, ETS2, KPNA7, MYZAP, ENTHD1, WFDC2, KRTAP4-1, PDE4B, HMOX1, GK,
SYNJ2, UBD, KRT23, GCSAM, MACC1, RGCC, NFKB1, RARRES1, TTLL8, KLF5, VGLL1, ADGRF1, NFKBIA, HSPA6, OTUD4, SAT1, FOXQ1, LCN2, GPRC5A, CCL2, NDUFB4P11, STAT5A, ETV6, NXPE2, GCLM,
SLC9C1, GARIN4, LIPM, LAYN, SESTD1, RP11-314N13.10, GRB7, ELF3, SERPINB4, FHIP1A, WDR95P, MAP3K8, RP11-411G2.1, RIPK4, VNN1, NCOA7, ARRDC2, RP11-640B6.1, GRHL1, ALOXE3, MAST4, ABTB2, PSTPIP2, NAV2, CD55,
TRAF1, CLCF1, SERPINB3, IFNGR2, RASSF9, TTC9, NOCT, GALNT5, CYP4F11, APOBEC3A, DHRS9, B4GALNT3, CEACAM5, CLIC6, RP11-689E3.2, PPTC7, VN1R11P, ZBTB7C, SCGB1A1, RP11-561B11.1, LURAP1L, KLF4, ITGB8, NR6A1, RP11-113K21.3,
AKIRIN2, SYF2P2, FAAH2, ZXDB, DUSP5, SQOR, LYN, GADD45A, KDM7A, ACVR1, HSPD1P21, ITGAM, RP11-247I13.6, NTN4, CLDN1, ADM, CYLD, NECTIN4, ADAMTS9, ZNF165, ANXA1, IFFO2, TP53BP2, HIVEP1, ANKRD36C,
CD40, MALL, ANKRD22, CCNB1IP1P2, ADAD1P2, PMAIP1, IRF2, RAP2B, AC013444.1, TMEM92, SH3BP4, INPP1, TIAM1, CSF3, CD59, ABI1, TGIF1, GCNT3, BACE2, SLC34A2, DEDD2, MAPK6P3, IL13RA2, EPHX3, SCGB3A1,
DNER, ACHE, TAB2, RNASE7, SNX9, PLIN2, ARHGAP21, HBEGF, CCL7, TM4SF1, FABP5P5, HAPLN3, KCNK1, ELK3, FBXW10B, RSL24D1P8, CLCA4, MET, PRDM1, PTPRH, GABRR2, DUOX2, RP11-112L18.1, CAMK1G, DEFB1,
SLC25A28, RP1-34B20.19, ANO6, RAB11FIP1, USP31, N4BP1, CREB5, LYST, RPL7P25, RUNX2, SMURF1, SLC14A1, B3GNT3, ARC, SLC20A2, LGALS3, IL15RA, DRAM1, RPSAP64, CCNL1, IER5, SOX7, TSPAN3, PPP1R15A, CRYAB,
PTGS2, MMP3, SPINT5P, SLK, OR2I1, IFNGR1, DUOXA1, KLF10, RIPK3, NCCRP1, SPRED2, PISD, NOP56P3, IL1R2, FGD6, OR2A7, GLIS3, PELI1, CYP2B7P, BMS1P8, RP11-54C4.2, SGMS2, AQP3, TJP2, AKR1C1,
HDX, APOL1, RP11-385D13.1, CYP24A1, RELB, SIX4, USP53, CD83, GBP3, ZNF597, MYO1B, KLF11, MTUS1, GTF2IRD1, MED13, CXCL8, NFIL3, MRPS15P1, SQSTM1, PIM1, ATP5MFP6, CX3CL1, UGCG, MAP3K1, BEND7,
IL20, TRAF6, CAB39, GAPDHP16, LHFPL2, RP11-451O18.1, MPZL2, TRAF3IP2, TENT4A, CCNYL1, TMEM217, BMS1P13, RPS2P44, BMS1P11, RP11-62J1.3, LOXL4, KRTAP1-1, SDCBP2, OVOL1, TNFAIP2, TMPRSS4, CTD-2266L18.1, NATP, CDC50B

Transcription factor: EGR4 (early growth response 4)
